# keratitis

Organism: Mus musculus
Source: Alliance of Genome Resources disease annotations
Evidence codes: IEA electronic annotation

A corneal disease that is characterized by inflammation of the cornea.

Associated genes (5):
- Il6 (interleukin 6): implicated via orthology, IEA based on IL6 (Hsa)
- Nlrp3 (NLR family, pyrin domain containing 3): implicated via orthology, IEA based on NLRP3 (Hsa)
- Tlr2 (toll-like receptor 2): marker via orthology, IEA based on TLR2 (Hsa) | implicated via orthology, IEA based on Tlr2 (Rno)
- Tlr4 (toll-like receptor 4): implicated via orthology, IEA based on TLR4 (Hsa) | marker via orthology, IEA based on TLR4 (Hsa), Tlr4 (Rno)
- Trem1 (triggering receptor expressed on myeloid cells 1): marker via orthology, IEA based on TREM1 (Hsa)

Further genes annotated to more specific terms (16):
Ddr2, Muc16, Itgav, Apoe, Gjb2, Flt1, Il1rn, Pax6, Muc4, Tnfaip6, Ccr5, Fgf2, Tnf, Serpinf1, Muc5ac, Maml1

Identifier: DOID:4677
Synonyms: keratitides
Parent terms: is a corneal disease
Child terms with annotated genes: herpes simplex virus keratitis (3); autosomal dominant keratitis (2); corneal neovascularization (8); corneal ulcer (3); Keratitis-Ichthyosis-Deafness Syndrome (1); keratoconjunctivitis (7)
